GO term: phosphatidylinositol transfer activity
Species: Saccharomyces cerevisiae S288C
Database: Gene Ontology annotations
Description: Removes phosphatidylinositol from a membrane or a monolayer lipid particle, transports it through the aqueous phase while protected in a hydrophobic pocket, and brings it to an acceptor membrane or lipid particle.
Identifier: GO:0008526
Synonyms: phosphatidylinositol carrier activity
Parent terms: is a lipid transfer activity
Aspect: molecular function
Evidence codes: IBA biological aspect of ancestor; IDA direct assay; IEA electronic annotation; IGI genetic interaction; IMP mutant phenotype

Genes annotated directly (6):
- YKL091C (phosphatidylinositol/phosphatidylcholine-binding protein): enables, IBA
- PDR17 (phosphatidylinositol transporter): enables, IDA PMID:10799527; IDA PMID:10848624; IGI with PDR16 PMID:9890948; IMP PMID:9890948; 2 more
- CSR1 (Csr1p): enables, IDA PMID:10848624; IDA PMID:31690622; IBA
- SEC14 (phosphatidylinositol/phosphatidylcholine transfer protein SEC14): enables, IDA PMID:10848624; IMP PMID:10848624; IDA PMID:2215682; IMP PMID:2215682; 2 more
- SFH5 (Sfh5p): enables, IDA PMID:10848624; IEA; IBA
- PDR16 (phosphatidylinositol transporter): enables, IDA PMID:10848624; IGI with PDR17 PMID:9890948; IMP PMID:9890948; IBA; 1 more

Complexes and other annotated entities (1):
- Phosphatidylinositol transporter complex: enables, IDA PMID:10848624
